EN1 (engrailed homeobox 1)
Homo sapiens, ChEA3 tissue library, fibroblast

Content: genes co-expressed with the factor in samples of this tissue

Co-expressed genes (300):
HOXC6 HOXC8 HOXC4 HOXC5 ISLR IRX1 ADAMTSL1 HOXD4 NRN1 TAFA5 AC009336.19 TENM2 IRX5 HTRA1 NFIX TMEM119 FOXD1 SGCD GREM2 HOXD8 ADCY7 SLIT3 LRP3 HSPB7 FYN
METRNL XG HOXB8 KCNK2 ITGB5 MXRA7 MYO1D TSPAN18 SP9 ITGA11 COL6A2 MARCO CYTH3 COL6A1 FGFRL1 EMILIN2 IRX2 ITGBL1 MN1 HEPH ZNF503 TMEM250 LRRC32 HOXD3 RCN3
SERTAD2 LRRC15 CERCAM RP11-834C11.12 ZBTB4 BMPER VSTM4 ARHGAP35 RXRA SETD7 PLPP3 FN1 APLP2 RAD23B MMP2 LTBP2 WIPF1 CTSZ DIRAS1 ITGB2 C11orf87 HMCN1 SORCS2 TGFB1 GDNF
LOXL1 JDP2 PRRX1 LOX FAM180A ATP8B2 NBL1 MAP4K4 ADAM12 WIZ SIRPA COMP NDNF HDAC5 JCAD MYO1E THRA ESYT2 PPP1R9B ERF TBX1 KBTBD11 CYB5R3 SH3PXD2B FBLN2
LAMP1 COL8A2 FKBP8 NDST1 ATP10A TOM1 ABR MLLT1 TNRC18 TRAK1 PRRX2 HSPB6 COL3A1 SKI PIK3R2 RARA NUCB1 PCDHGC3 CSMD2 EMP1 TESK1 TLN2 NSMF RECK TENM3
IRX3 GNA11 BHLHE22 AHNAK2 DENND5A TIMP2 HOXB3 FAM168A ATP9A CCDC80 ADD1 PAM BACE1 PACS1 HOXB4 RAB11FIP5 FZD1 ST8SIA2 CSF1 MYO1B GPR153 LAMB2 VEGFB PLBD2 CRYAB
NRCAM HHIPL1 MFAP5 SBF1 AP2A2 VASN EHBP1L1 TGFBR3 GNB1 MXRA8 LYNX1 ZNF358 RTN4RL1 CALM3 ZNF777 CD109 PDZRN3 DVL1 ABHD17A SLC8A2 ABCA2 TNS1 IRS2 VIM NR1D1
LAMA4 GNAS PXDC1 RCAN2 PTPRM TSHZ2 USF2 CDK16 CDC42BPB ZBTB47 LNX1 EFR3A HMOX1 SHISAL1 PIP5K1C ADRA2A PITPNM1 PTGER3 MAP3K3 RAB35 GREM1 SPAG9 WDR82 CD68 MTSS2
NFE2L1 PAFAH1B1 GPNMB MPRIP HIC1 SYNDIG1 ST6GALNAC6 CIC FOXL2 FKBP9 DAB2 LGR4 HTR2A SELENON DOK1 ZBTB7B FLRT2 BTBD2 VPS26B SLC22A23 ANK2 RABGAP1 SRC SYNC TEF
RIN3 ADAMTS2 PCDHGA12 SNX9 SEPTIN5 PPDPF UBXN6 OPLAH MMP14 NTN1 HSPG2 MAMLD1 CTDNEP1 CLSTN1 MGAT4B GAS7 PLEKHM2 VEGFA EPHB3 ADAMTS10 RAB11FIP3 ZSWIM8 GADD45B CCN4 ABTB2
PRIMA1 NAGLU B4GALT2 ERGIC1 COL5A3 LRP1 AP2A1 CHPF HTRA3 NKX2-6 PKN1 IRF2BP1 MRC2 CTDSP1 STS CNTN3 TBC1D9 EVI5L AC073621.2 JPH2 SMPD1 RHOBTB2 ADGRA2 PLXND1 CD99L2
COL5A1 ANO6 FBN1 CYBRD1 GRINA MTURN AK5 ARHGEF10L NRXN2 CRISPLD1 MAP7D1 SMARCA2 PICALM MEF2D CNOT12 LGMN PKD1 RNF187 SYNPO2 RALGDS DSE COL5A2 UBTF WDR81 IQSEC1
